TG(18:1(11Z)/14:0/20:3(5Z,8Z,11Z))
Homo sapiens, Harmonizome dataset HMDB Metabolites of Enzymes

Link: http://www.hmdb.ca/metabolites/HMDB49075
Set type: metabolite
Association: protein-metabolite associations by manual literature curation
Measurement: association by literature curation

Genes (34):
LIPF CPT1B CES1 APOC3 CETP CPT2 DGAT2 MOGAT3 LIPC CEL LIPA PNLIPRP2 MOGAT2 APOA4 LIPE PNPLA4 PNLIPRP1 PNLIP DGAT1 MGLL LPL APOA5 CPT1A APOB PLB1
MTTP LIPG CD36 P4HB PNPLA3 SLC27A1 APOE APOA1 MOGAT1
